Organism: Macaca mulatta
Source: Gene Ontology annotations
Aspect: biological process
Evidence codes: IBA biological aspect of ancestor; IEA electronic annotation

Genes annotated directly (3):
- AVP (arginine vasopressin): involved in, IBA
- CRHBP (corticotropin releasing hormone binding protein): involved in, IEA
- OXT (oxytocin/neurophysin I prepropeptide): involved in, IBA

GO term: maternal aggressive behavior
Aggressive behavior of a female to protect her offspring from a threat.
Identifier: GO:0002125
Synonyms: maternal aggression
Parent terms: is a aggressive behavior
